ZBTB7B (zinc finger and BTB domain containing 7B)
Homo sapiens, ChEA3 tissue library, brain

Content: genes co-expressed with the factor in samples of this tissue

Co-expressed genes (300):
FURIN, RPS6KA4, ADAM15, CTSD, PKM, ACTN4, EPS8L2, MAFK, BSG, ARHGDIA, FKBP8, INF2, ANAPC2, CAPN1, PIEZO1, GRK2, EPHX1, NACC1, CLUH, TICAM1, PPAN-P2RY11, SSH3, CDC42EP1, ARHGEF2, SLC7A5,
CAPNS1, PFKP, SCAF1, ACADVL, MINK1, PRKCSH, GIPC1, LY6E, EHBP1L1, GRINA, PSAP, PTPA, TAGLN2, MTSS2, ALDOA, PNPLA6, CDC42BPG, TLE5, RAB1B, PYGB, ATP1A1, ARHGAP23, INTS1, TPCN1, RUSF1,
CTSZ, TMEM259, CEP170B, SLC4A2, PPP6R1, NIBAN2, OGDH, ATN1, ISY1-RAB43, SUN2, KLC2, TFE3, JADE2, SMG5, SBNO2, NFIX, CLPTM1, IRF2BP1, NDRG1, PLEC, GAS2L1, TEKTIP1, ITPR3, NUCB1, TSSK5P,
CIC, HPCAL1, PRRC2A, TESK1, CENPB, AP2M1, LAMP1, NCOR2, RAB11FIP5, GSK3A, NDST1, SEMA7A, KIF1C, IRAK1, MEF2D, TSPAN9, SBF1, CAMTA2, NOMO1, ZC3H7B, S100A16, BHLHE40, DVL1, EEF1A2, ZYX,
MAP4, PIP5K1C, RHOB, CD81, OGFR, ANXA11, ANKRD52, BCL9L, TLN1, NFE2L1, DNAJB2, DAB2IP, TBC1D9B, MLF2, TOM1L2, PLEKHM2, SENP3, AP2A1, BTBD2, PPP1R9B, TAOK2, SPATA20, RAB5C, PRSS22, GRB7,
PPP2R5B, FOXO4, HCN2, NHERF2, SQSTM1, GIT1, ZBTB47, TNS2, TMBIM1, PPP1R12C, MGLL, PRKACA, TNXB, HR, P4HB, MAPK8IP3, CLDN9, SFXN3, DPP7, APLP2, PKN1, ABTB1, ZBTB4, ADORA1, AJM1,
SH3GLB2, ARFGAP1, WBP2, MBOAT7, NFIC, USF2, AGAP3, MICAL2, CBX7, TMEM54, SKI, UPF1, ABHD8, NR1D1, NBL1, PLXND1, PACS1, RAVER1, IGSF8, MYH14, AARS1, ATP2A2, LAMA5, ABLIM3, MFN2,
ARHGEF1, NOMO2, TJP2, CLSTN1, GNB1, HK1, KCNC3, LIMK1, DNAJC5, LASP1, HLA-C, TNFSF12, NACC2, SPOCK2, GANAB, ITM2B, GRIN2C, TRIM47, GNA11, ANXA6, FBXW5, KCTD2, ZMIZ2, ABCA2, ITPK1,
TAP2, ILRUN, AC000078.5, GJD3, S100A11, TNK2, THRA, IQSEC3, MLLT6, ARF3, RP11-295K3.1, NAPA, PKP3, HID1, TPD52L2, USP5, ITM2C, SNRNP70, KIFC2, FLII, NDRG2, CSRP1, CAVIN1, CAPN2, PANX2,
CDK18, BCL6, DLG4, GABRD, TLE2, ITPKB, GGT7, ERF, ATG2A, PNPLA2, CLIP2, CNTNAP1, LTBP3, ZER1, NXPH3, TCIRG1, KCNN4, SPOCK1, EFHD2, MAP3K10, S100A1, SHISA4, MYH9, TUBB4A, IQSEC2,
ELK1, SIRPA, KLF9, FAIM2, MTCH1, C15orf62, PITPNM1, FLOT1, RP5-1187M17.10, RP11-216L13.21, SCN1B, CALML6, EIF4G1, MAZ, ATP6AP1, TMCC2, XXBAC-BPG246D15.9, BRSK1, ADD1, CLSTN3, NDOR1, DGKZ, ITGA3, RP11-5A19.5, RUSC2,
LMF2, GDI1, CADM4, SPEG, ALDOC, ARHGEF25, ZNF358, PEA15, TP53INP2, GPR162, EPAS1, TGFB1, MFGE8, AKT1, APBB1, KRT7, PHYHIP, CTSF, SYNGR1, SMTN, ITGB4, NCDN, ARAP1, CERS2, ATXN7L3
